SNU61_LARGE_INTESTINE
Homo sapiens, Harmonizome dataset CCLE Cell Line Proteomics

Rectal Adenocarcinoma cell line (Cancer Cell Line Encyclopedia)

Link: https://depmap.org/portal/cell_line/SNU61_LARGE_INTESTINE
Set type: cell line
Association: gene-cell line associations by differential expression of genes across cell lines
Measurement: protein expression by mass spectrometry

Genes (322):
CRYBG3, FLYWCH2, ZNF512B, FOXJ2, IFIH1, GTF2E2, P3H2, OSMR, CHCHD5, ZNF574, IPO7, NTAN1, PLIN4, QRICH1, BOLA2, CEND1, IGFBP6, NT5DC1, ALG6, TMEM160, FRMD6, HEMGN, QKI, TAPBP, KRT85,
CPNE1, MRPL13, RUNX2, MRPL43, SERPINE1, SMC2, PIGQ, TMUB2, SLC25A29, SLC12A4, ITPKA, ARL2, ZDHHC21, GOLPH3, LRRC41, TRIM36, STAT5B, APOB, DAB2, DTNA, ZGPAT, AMBRA1, GABARAPL1, RFLNB, ARHGAP17,
SMURF2, PDLIM3, SART3, MANSC1, MAP3K1, NUDCD2, GOLM1, KMT2A, SETX, MAGEA10, RABIF, NAGK, NUP88, SYNJ1, CDC25B, IDE, TRPM7, CCDC77, TPD52L2, SFMBT1, COPG1, SLC38A7, CRYM, YME1L1, ANXA7,
RFK, RRP36, EEF1A1P5, ASAP2, MTPAP, ARL14EP, MRPL24, KRT3, TMEM132A, FIZ1, DDX56, ZC3H4, TOLLIP, KIF3B, NIT2, CSN1S1, DDIT3, JUND, NR3C1, COL7A1, CHTF8, IQSEC1, LRRC8B, ST3GAL1, CSNK1A1,
AP1G2, FZD1, ACTMAP, FNDC3A, IFT56, PSMG1, SLC25A6, S100A2, UBE2R2, BPHL, PHF14, GPATCH4, AMOT, EVI5, EPB41L2, EXD2, RPS4X, STK4, CALD1, ASCC1, TRIM8, GPT2, TSC22D1, DEFA6, CYB5R2,
NDUFB2, UBE2A, ZRANB2, SYNCRIP, MRPS30, RASSF1, WBP4, FHIT, PIEZO2, MSRA, FYN, EVL, DCLK2, VAMP3, GSTM2, DLGAP5, CLDN4, SLC11A2, CEBPD, EMC6, WWP1, GSR, NOC2L, SLC39A6, DMD,
SIRAL2, TJAP1, GAP43, COPS2, RIDA, MTHFD2L, RIPK2, GRK6, IMPA2, IRF2BP2, RPS6KA4, LIMA1, PSMD6, PLPBP, LRP1, C1R, SPTBN2, DMXL2, CNTNAP1, APOOL, BCL2, CLTA, JMJD7, ELOVL5, OARD1,
INTS15, RTRAF, PRAF2, SUGCT, ACTR2, RABGAP1, NT5E, GTPBP1, NUCLEOLIN, CACNA1A, LZTS3, TBK1, MGP, SH3BGRL2, LIN28B, RAC1, ACTN4, DOCK4, PLEC, HPS4, ITGA5, CRYZL1, ATG2A, GOLT1B, RBM8A,
PPP1R15B, ARL8A, GRB2, C1orf52, TMEM147, CNNM3, MMACHC, LGALS8, NDUFS3, LAMC1, HYCC1, WDFY1, MAP1A, RILPL1, PSME2, EIF2S1, PDLIM4, CEP295, SUB1, ZNF410, GSTM3, MED9, ERBB4, RAD23A, TBC1D9,
NT5DC2, ADGRG1, CDC25C, TOMM40, DPY30, DNAJC8, FUS, BCKDHA, NAPA, SLC19A1, TK1, SEC23A, ITPK1, C1orf35, RAD54B, DNASE1L1, RBM15, VPS33B, KATNB1, EIF3J, AMFR, ZHX2, GNG10, AAGAB, CT45A5,
STEAP3, COPS6, TFPI2, FMNL3, NDUFS7, LASP1, USP19, TUBA3C, COL11A1, INTS3, MYL12A, NF1, SERPINI1, UFC1, PRKDC, SRP9, PPFIA3, DYRK1A, POLR2B, BCAT1, MYC, HSPA14, EDRF1, ATP5ME, FGFR2,
MACF1, ABHD6, CISD3, RNF135, RASA1, DESI1, NOMO1, DEGS1, TNRC6C, NADSYN1, GCLM, RPL30, ZBTB20, IFFO1, UNC45A, BACC1, JUP, LGALS3, CALU, COA4, TIMM17B, HSPA4L, HDAC1, PON3, STAM,
SLC25A44, IFI27L2, SLIT2, NSD2, ACP2, ROMO1, SPIN2B, POLR2L, ATP1A4, KHDC4, TMEM43, RAB1A, CHML, AGFG1, FUNDC2, NDUFA12, PPP2CB, PYM1, TBCE, NOP16, RBAK, TBC1D13
